Organism: Caenorhabditis elegans
Source: WormEnrichr library GO Biological Process AutoRIF Predicted zscore
Set type: genes predicted for the term from their co-expression with genes already linked to it

Genes (200):
nca-2, unc-9, glc-3, tom-1, syd-1, lin-59, amt-3, dgk-3, H10E21.5, gbb-1, ccb-1, cab-1, seb-3, rpy-1, arcp-1, tpa-1, unc-13, W06H8.6, nrsn-1, T13H5.1, glr-5, sma-9, DH11.5, olrn-1, rab-3,
klu-1, bam-2, F54E4.3, lim-9, eat-4, ptp-3, aex-3, dmsr-8, saeg-1, nlp-14, pde-3, tmc-1, sipa-1, egl-10, shl-1, unc-36, F28E10.1, gar-2, trk-1, fmil-1, T28D6.5, frm-3, cfi-1, pde-4, gbb-2,
kin-1, nep-26, F54G2.1, K09F5.6, nep-11, C26D10.6, camt-1, ceh-18, lin-14, unc-2, clip-1, trp-2, jip-1, hda-4, snt-4, nfki-1, lgc-39, pdfr-1, lec-3, prhg-1, unc-103, daf-5, rga-6, K05F1.6, klp-4,
ZK265.7, unc-16, mef-2, acy-1, unc-79, pghm-1, zfh-2, egl-19, twk-2, abts-3, unc-18, mgl-3, ist-1, mfsd-6, ZC581.9, bug-1, hif-1, lev-10, cest-19, ncx-4, cdka-1, sol-1, Y64G10A.7, Y54G2A.26, gar-3,
plc-1, scd-2, F21D12.3, qui-1, ida-1, sem-4, tag-180, pll-1, egl-21, jnk-1, ilcr-1, avr-14, mgl-2, cpna-5, nrx-1, unc-17, T23F2.2, ubc-17, pde-1, unc-53, mec-1, kcc-2, dyc-1, mpz-1, dop-5,
unc-1, rgs-6, unc-10, sad-1, kin-36, dop-2, pef-1, unc-41, lgc-50, T12A7.2, unc-49, rhgf-1, nhr-1, xbx-5, spv-1, rbf-1, kcnl-1, gfrl-1, unc-80, unc-104, cha-1, lin-2, F32B5.7, dmsr-1, gpa-7,
nssp-70, che-12, dyn-1, unc-7, nep-21, dgk-1, rimb-1, gpcp-1, slo-1, exp-2, kin-29, kin-2, snt-1, cah-6, slo-2, unc-14, aat-5, jph-1, egl-8, dgk-5, marc-5, madd-4, egl-2, dlk-1, mig-39,
F10E7.9, inx-1, nhr-88, gar-1, tax-6, tyra-3, ptl-1, acy-2, F28C1.3, frm-8, atln-2, unc-43, W05H12.1, M02E1.1, unc-58, unc-77, T28D6.4, kvs-3, cca-1, hlh-30, unc-73, clh-2, pitp-1, ckr-2, trp-1

Gene set: regulation of transport (GO:0051049)
